GO0030168 platelet activation
Mus musculus, miEAA, miRWalk GO mature

microRNAs (17):
mmu-miR-124-3p, mmu-miR-133a-3p, mmu-miR-15a-5p, mmu-miR-16-5p, mmu-miR-194-5p, mmu-miR-19b-3p, mmu-miR-1a-3p, mmu-miR-223-3p, mmu-miR-297a-5p, mmu-miR-301b-3p, mmu-miR-324-3p, mmu-miR-340-5p, mmu-miR-34b-5p, mmu-miR-362-5p, mmu-miR-758-3p, mmu-miR-7b-5p, mmu-miR-9-5p
